cyclin-dependent protein serine/threonine kinase activity
Nakaseomyces glabratus CBS 138, Gene Ontology annotations

Cyclin-dependent catalysis of the reactions: ATP + protein serine = ADP + protein serine phosphate, and ATP + protein threonine = ADP + protein threonine phosphate.

Identifier: GO:0004693
Synonyms: CDK activity; CDK, catalytic subunit activity; cyclin-dependent protein kinase, intrinsic catalyst activity
Parent terms: is a protein serine/threonine kinase activity; is a cyclin-dependent protein kinase activity
Aspect: molecular function
Evidence codes: IEA electronic annotation

Genes annotated directly (1):
- CAGL0H10318g: enables, IEA
